# UBP1 (upstream binding protein 1)

Organism: Homo sapiens
Source: ChEA3, GTEx co-expression library
Content: the 300 genes whose expression follows the factor's most closely across GTEx samples

Co-expressed genes (300):
CALD1, TNRC18, KLHL42, LPP, ACTN1, PPP1R12A, CORO1C, PRUNE2, SETD1B, TGFB1I1, MSRB3, METTL24, RAB23, KCNMB1, LMOD1, KANK2, TYW3, PARVA, TLN1, MYLK, ADARB1, MYH11, PALLD, ROCK1, BMPR1A,
PCSK7, IPO8, MYL9, KCTD10, DNAJC13, ATP8B2, WDR1, ITGA1, COMMD9, MYOCD, TWSG1, PUM2, VCL, FERMT2, HECTD2, HDX, C5orf24, TES, TMSB15B, STXBP4, LRCH1, SUPT16H, UNC45A, TOM1, API5,
DIXDC1, ATL3, RBPMS, ILK, MRGPRF, ADH5, ZSCAN12, DDX18, SYDE1, MARVELD1, LATS1, PITPNB, ZNF12, SMARCE1, TRIO, MYL6, WWTR1, FLNA, PTRHD1, PDE5A, AFAP1, RASSF3, ARHGEF25, THUMPD1, BTBD7,
EMILIN1, ITGB1, DSTN, PBRM1, SLMAP, IGSF9B, IPO9, HMGN4, BAG2, FAT4, CNN1, SPOP, SMTN, POLR2J, RBFOX2, SEC23A, SIRT2, CLIC4, TAF2, DUSP12, LINC00857, THOC2, MFHAS1, DDX50, PINK1,
PGM5, KMT2A, FZD7, CFAP97, ITPR1, CAND1, ARHGEF17, TMEM248, ERC1, FBXL22, CSRP1, SELENOM, BCL9, ZNF454, PURB, FAM20B, NDUFA2, ALDH1B1, CC2D2A, PDZRN3, ZNF665, ZKSCAN8, BAZ1B, NUP54, AKT3,
SKI, EIF2B1, ATRX, PPP1R12B, ARSJ, YAP1, TNS1, UBE2I, HNRNPA0, PADI2, OPN1SW, RSU1, SETBP1, PCDHB18P, SON, TEAD3, SYDE2, RNF26, NAV2, PCDH7, CTPS1, SRF, S1PR3, SPIN3, ZNF354C,
WDR11, KCNMA1, FGFR1, PGBD1, MRGPRF-AS1, PTMS, SLC26A10P, SH3BGRL, TRAF5, MAP2K2, FAM13B, ZNF639, ENAH, CCDC102A, COL4A2, CASP8AP2, ACOT8, GPR21, TOP2B, TAGLN, FKBP14, NDUFA3, MIB1, GPC4, ZNF790-AS1,
PRIMPOL, MRGPRD, ATP2B4, HSPG2, INPP5B, DEK, BDP1, RAB11FIP2, PPIG, CACNA1H, NINJ2, SORBS1, TGOLN2, CACNA1C, CCDC50, DGCR6, ANGPTL1, SAE1, LTBP1, PDZRN4, FAT1, USP34, LIMS2, ESYT2, UBL7,
ARCN1, BBS7, FUBP3, ABL1, GOSR1, PKD2, ANTXR2, ACTB, RAP1A, IRAG1, ZNF625, NEMP1, LSM11, RALGAPB, SNX7, DVL3, CAVIN1, DDX42, PHETA2, PAWR, GOLPH3, CSPG4, VIRMA, ZBTB26, NCKAP1,
KITLG, TIMM10B, RTL8B, ROR1, HEPH, EOGT, PRP4K, KCNQ4, PTCHD1, PAM16, TAF1, CDC23, SENP6, EHD2, TSPAN2, ACYP2, STON1, SLC4A7, ARMC9, SARM1, FOXP1, AXL, AP3S2, ATF4, DENND2B,
LDLRAD2, FIS1, EMC3, PWP1, ATPAF2, TUBB6, DORIP1, KRIT1, RC3H2, DHX35, NSD3, ZNF699, LRCH2, TAF10, ETFRF1, LINC01278, SMC1A, ZNF286B, SCMH1, IPO13, ZNF655, EIF4G2, ICE1, ACTA2, NPR2,
UHRF2, CTNNB1, MRPL28, ACBD5, ZNF37A, BTC, PDLIM7, PPIP5K2, CEP120, ZNF439, LAMA5, MON2, NCOR1, NSMCE4A, TRAPPC5, AGPAT3, TNRC6A, GPR63, MANBAL, TMX3, NT5DC3, USE1, ZFAND1, BLOC1S1, RYK
